Relations of Homo sapiens GPR17 in curated interaction databases, through Pathway Commons

GPR17 interacts with AARS2 (BioGRID) [PMID 33961781]; ABCB8 (BioGRID) [PMID 33961781]; ABHD17B (BioGRID) [PMID 33961781]; ADCK1 (BioGRID) [PMID 33961781]; ALG10 (BioGRID) [PMID 33961781]; ALG8 (BioGRID) [PMID 33961781]; ANAPC7 (BioGRID) [PMID 33961781]; ARFGEF1 (BioGRID) [PMID 33961781]; ARFGEF2 (BioGRID) [PMID 33961781]; ARFGEF3 (BioGRID) [PMID 33961781]; ARMC6 (BioGRID) [PMID 33961781]; ARMC9 (BioGRID) [PMID 33961781]; ATL2 (BioGRID) [PMID 33961781]; ATL3 (BioGRID) [PMID 33961781]; ATM (BioGRID) [PMID 33961781]; ATP12A (BioGRID) [PMID 33961781]; ATP13A3 (BioGRID) [PMID 33961781]; ATP1A3 (BioGRID) [PMID 33961781]; ATP2A2 (BioGRID) [PMID 33961781]; ATP2A3 (BioGRID) [PMID 33961781]; ATP2B4 (BioGRID) [PMID 33961781]; ATP6V1H (BioGRID) [PMID 33961781]; ATR (BioGRID) [PMID 33961781]; ATRIP (BioGRID) [PMID 33961781]; BRAT1 (BioGRID) [PMID 33961781].
GPR17 interacts with BTAF1 (BioGRID) [PMID 33961781]; BZW1 (BioGRID) [PMID 33961781]; BZW2 (BioGRID) [PMID 33961781]; C19orf25 (BioGRID) [PMID 33961781]; CAMK1 (BioGRID) [PMID 33961781]; CAND2 (BioGRID) [PMID 33961781]; CD320 (BioGRID) [PMID 33961781]; CDC23 (BioGRID) [PMID 33961781]; CDC6 (BioGRID) [PMID 33961781]; CERS2 (BioGRID) [PMID 33961781]; CERS6 (BioGRID) [PMID 33961781]; CHD1L (BioGRID) [PMID 33961781]; CHPT1 (BioGRID) [PMID 33961781]; CIP2A (BioGRID) [PMID 33961781]; CLPTM1 (BioGRID) [PMID 33961781]; CMTM6 (BioGRID) [PMID 33961781]; COG1 (BioGRID) [PMID 33961781]; COG2 (BioGRID) [PMID 33961781]; COG3 (BioGRID) [PMID 33961781]; COG4 (BioGRID) [PMID 33961781]; COG5 (BioGRID) [PMID 33961781]; COG6 (BioGRID) [PMID 33961781]; COG7 (BioGRID) [PMID 33961781]; COG8 (BioGRID) [PMID 33961781]; COQ5 (BioGRID) [PMID 33961781].
GPR17 interacts with COQ8B (BioGRID) [PMID 33961781]; CSE1L (BioGRID) [PMID 33961781]; CXCR2 (IntAct) [PMID 36613703]; CXCR4 (IntAct) [PMID 36613703]; DCUN1D5 (BioGRID) [PMID 33961781]; DDX20 (BioGRID) [PMID 33961781]; DEGS1 (BioGRID) [PMID 33961781]; DGAT1 (BioGRID) [PMID 33961781]; DNAAF5 (BioGRID) [PMID 33961781]; DOLK (BioGRID) [PMID 33961781]; DOP1A (BioGRID) [PMID 33961781]; DSTYK (BioGRID) [PMID 33961781]; DYM (BioGRID) [PMID 33961781]; EBP (BioGRID) [PMID 33961781]; ECPAS (BioGRID) [PMID 33961781]; EDA (BioGRID) [PMID 33961781]; EIF2B2 (BioGRID) [PMID 33961781]; EIF2B3 (BioGRID) [PMID 33961781]; EIF2B4 (BioGRID) [PMID 33961781]; EIF2B5 (BioGRID) [PMID 33961781]; ELOVL2 (BioGRID) [PMID 33961781]; ERAP1 (BioGRID) [PMID 33961781]; ERMP1 (BioGRID) [PMID 33961781]; EVI5L (BioGRID) [PMID 33961781]; EXOC1 (BioGRID) [PMID 33961781].
GPR17 interacts with EXOC2 (BioGRID) [PMID 33961781]; EXOC3 (BioGRID) [PMID 33961781]; EXOC4 (BioGRID) [PMID 33961781]; EXOC5 (BioGRID) [PMID 33961781]; EXOC6 (BioGRID) [PMID 33961781]; EXOC7 (BioGRID) [PMID 33961781]; FADS1 (BioGRID) [PMID 33961781]; FAM114A2 (BioGRID) [PMID 33961781]; FANCA (BioGRID) [PMID 33961781]; FANCD2 (BioGRID) [PMID 33961781]; FANCG (BioGRID) [PMID 33961781]; FASTKD1 (BioGRID) [PMID 33961781]; FDFT1 (BioGRID) [PMID 33961781]; FHIP1B (BioGRID) [PMID 33961781]; FHIP2A (BioGRID) [PMID 33961781]; FIRRM (BioGRID) [PMID 33961781]; FITM2 (BioGRID) [PMID 33961781]; FPGS (BioGRID) [PMID 33961781]; GBF1 (BioGRID) [PMID 33961781]; GEMIN2 (BioGRID) [PMID 33961781]; GEMIN4 (BioGRID) [PMID 33961781]; GJA1 (BioGRID) [PMID 33961781]; GJC1 (BioGRID) [PMID 33961781]; GLMN (BioGRID) [PMID 33961781]; GNA13 (HPRD) [PMID 9092554].
GPR17 interacts with GOLGA5 (BioGRID) [PMID 33961781]; GPD1L (BioGRID) [PMID 33961781]; GPR37 (IntAct/BioGRID) [PMID 28298427]; GPR89A (BioGRID) [PMID 33961781]; GPR89B (BioGRID) [PMID 33961781]; GRK2 (BioGRID) [PMID 26228571]; HACD2 (BioGRID) [PMID 33961781]; HAUS7 (BioGRID) [PMID 33961781]; HEATR1 (BioGRID) [PMID 33961781]; HEATR3 (BioGRID) [PMID 33961781]; HEATR5A (BioGRID) [PMID 33961781]; HEATR5B (BioGRID) [PMID 33961781]; HMGCR (BioGRID) [PMID 33961781]; HMOX1 (BioGRID) [PMID 33961781]; HOOK1 (BioGRID) [PMID 33961781]; HOOK2 (BioGRID) [PMID 33961781]; HOOK3 (BioGRID) [PMID 33961781]; HTT (BioGRID) [PMID 33961781]; HYCC1 (BioGRID) [PMID 33961781]; IFRD1 (BioGRID) [PMID 33961781]; INTS1 (BioGRID) [PMID 33961781]; INTS12 (BioGRID) [PMID 33961781]; INTS2 (BioGRID) [PMID 33961781]; INTS3 (BioGRID) [PMID 33961781]; INTS5 (BioGRID) [PMID 33961781].
GPR17 interacts with IPO11 (BioGRID) [PMID 33961781]; IPO13 (BioGRID) [PMID 33961781]; IPO8 (BioGRID) [PMID 33961781]; ITPR2 (BioGRID) [PMID 33961781]; KDELR3 (BioGRID) [PMID 33961781]; KLHL21 (BioGRID) [PMID 33961781]; KNTC1 (BioGRID) [PMID 33961781]; LMBR1 (BioGRID) [PMID 33961781]; LMBRD2 (BioGRID) [PMID 33961781]; LPCAT3 (BioGRID) [PMID 33961781]; LRBA (BioGRID) [PMID 33961781]; LRP10 (BioGRID) [PMID 33961781]; LRRC41 (BioGRID) [PMID 33961781]; LTN1 (BioGRID) [PMID 33961781]; MAP3K4 (BioGRID) [PMID 33961781]; MAVS (BioGRID) [PMID 33961781]; MDN1 (BioGRID) [PMID 33961781]; MED23 (BioGRID) [PMID 33961781]; MFN1 (BioGRID) [PMID 33961781]; MFSD12 (BioGRID) [PMID 33961781]; MFSD5 (BioGRID) [PMID 33961781]; MFSD8 (BioGRID) [PMID 33961781]; MIGA1 (BioGRID) [PMID 33961781]; MIGA2 (BioGRID) [PMID 33961781]; MMS22L (BioGRID) [PMID 33961781].
GPR17 interacts with MSTO1 (BioGRID) [PMID 33961781]; MT-CO1 (BioGRID) [PMID 33961781]; MT-ND4 (BioGRID) [PMID 33961781]; MTOR (BioGRID) [PMID 33961781]; MUL1 (BioGRID) [PMID 33961781]; MZT2B (BioGRID) [PMID 33961781]; NAA25 (BioGRID) [PMID 33961781]; NAV1 (BioGRID) [PMID 33961781]; NBAS (BioGRID) [PMID 33961781]; NCAPD2 (BioGRID) [PMID 33961781]; NCAPG (BioGRID) [PMID 33961781]; NCAPH2 (BioGRID) [PMID 33961781]; NDUFB3 (BioGRID) [PMID 33961781]; NR2F2 (BioGRID) [PMID 33961781]; OPA1 (BioGRID) [PMID 33961781]; PDK1 (BioGRID) [PMID 33961781]; PDS5A (BioGRID) [PMID 33961781]; PDS5B (BioGRID) [PMID 33961781]; PDXDC1 (BioGRID) [PMID 33961781]; PDZK1 (IntAct) [PMID 29144123, 30126976]; PGM3 (BioGRID) [PMID 33961781]; PIGG (BioGRID) [PMID 33961781]; PIGU (BioGRID) [PMID 33961781]; PIK3R4 (BioGRID) [PMID 33961781]; PLAA (BioGRID) [PMID 33961781].
GPR17 interacts with PLSCR1 (BioGRID) [PMID 33961781]; PPFIBP1 (BioGRID) [PMID 33961781]; PPP2R5D (BioGRID) [PMID 33961781]; PPP4R3B (BioGRID) [PMID 33961781]; PPP6R1 (BioGRID) [PMID 33961781]; PRKDC (BioGRID) [PMID 33961781]; PRMT9 (BioGRID) [PMID 33961781]; PRXL2A (BioGRID) [PMID 33961781]; RAB18 (BioGRID) [PMID 33961781]; RADIL (BioGRID) [PMID 33961781]; RANBP6 (BioGRID) [PMID 33961781]; RETREG2 (BioGRID) [PMID 33961781]; RETREG3 (BioGRID) [PMID 33961781]; RIF1 (BioGRID) [PMID 33961781]; RIMOC1 (BioGRID) [PMID 33961781]; RINT1 (BioGRID) [PMID 33961781]; RMND1 (BioGRID) [PMID 33961781]; RNF170 (BioGRID) [PMID 33961781]; RNF213 (BioGRID) [PMID 33961781]; RRAGB (BioGRID) [PMID 33961781]; SAAL1 (BioGRID) [PMID 33961781]; SACS (BioGRID) [PMID 33961781]; SAYSD1 (BioGRID) [PMID 33961781]; SERINC1 (BioGRID) [PMID 33961781]; SETDB1 (BioGRID) [PMID 33961781].
GPR17 interacts with SETX (BioGRID) [PMID 33961781]; SIGMAR1 (BioGRID) [PMID 33961781]; SIMC1 (BioGRID) [PMID 33961781]; SLC12A9 (BioGRID) [PMID 33961781]; SLC19A2 (BioGRID) [PMID 33961781]; SLC25A46 (BioGRID) [PMID 33961781]; SLC29A1 (BioGRID) [PMID 33961781]; SLC2A8 (BioGRID) [PMID 33961781]; SLC30A5 (BioGRID) [PMID 33961781]; SLC30A6 (BioGRID) [PMID 33961781]; SLC33A1 (BioGRID) [PMID 33961781]; SLC35F6 (BioGRID) [PMID 33961781]; SLC38A9 (BioGRID) [PMID 33961781]; SLC39A4 (BioGRID) [PMID 33961781]; SLC4A2 (BioGRID) [PMID 33961781]; SLC5A3 (BioGRID) [PMID 33961781]; SLC6A8 (BioGRID) [PMID 33961781]; SLC7A2 (BioGRID) [PMID 33961781]; SPG11 (BioGRID) [PMID 33961781]; SPPL3 (BioGRID) [PMID 33961781]; STAG1 (BioGRID) [PMID 33961781]; STAG2 (BioGRID) [PMID 33961781]; STK17B (BioGRID) [PMID 33961781]; TARBP1 (BioGRID) [PMID 33961781]; TBC1D15 (BioGRID) [PMID 33961781].
GPR17 interacts with TBC1D9B (BioGRID) [PMID 33961781]; TBCD (BioGRID) [PMID 33961781]; TBRG4 (BioGRID) [PMID 33961781]; TFIP11 (BioGRID) [PMID 33961781]; THADA (BioGRID) [PMID 33961781]; TIMELESS (BioGRID) [PMID 33961781]; TMCO1 (BioGRID) [PMID 33961781]; TMEM120B (BioGRID) [PMID 33961781]; TMEM126B (BioGRID) [PMID 33961781]; TMEM164 (BioGRID) [PMID 33961781]; TMEM87A (BioGRID) [PMID 33961781]; TMPPE (BioGRID) [PMID 33961781]; TNFAIP2 (BioGRID) [PMID 33961781]; TNPO2 (BioGRID) [PMID 33961781]; TNPO3 (BioGRID) [PMID 33961781]; TONSL (BioGRID) [PMID 33961781]; TPCN1 (BioGRID) [PMID 33961781]; TSC2 (BioGRID) [PMID 33961781]; TSPAN15 (BioGRID) [PMID 33961781]; TSPAN3 (BioGRID) [PMID 33961781]; TTI1 (BioGRID) [PMID 33961781]; TTI2 (BioGRID) [PMID 33961781]; TTK (BioGRID) [PMID 33961781]; TTYH3 (BioGRID) [PMID 33961781]; TUBGCP2 (BioGRID) [PMID 33961781].
GPR17 interacts with TUBGCP4 (BioGRID) [PMID 33961781]; TVP23C (BioGRID) [PMID 33961781]; UBE2Q1 (BioGRID) [PMID 33961781]; UBE4A (BioGRID) [PMID 33961781]; UBR3 (BioGRID) [PMID 33961781]; UFL1 (BioGRID) [PMID 33961781]; URB1 (BioGRID) [PMID 33961781]; USO1 (BioGRID) [PMID 33961781]; USP24 (BioGRID) [PMID 33961781]; USP28 (BioGRID) [PMID 33961781]; USP33 (BioGRID) [PMID 33961781]; UTP20 (BioGRID) [PMID 33961781]; VAC14 (BioGRID) [PMID 33961781]; VEZT (BioGRID) [PMID 33961781]; VPS50 (BioGRID) [PMID 33961781]; VPS52 (BioGRID) [PMID 33961781]; VPS53 (BioGRID) [PMID 33961781]; VPS8 (BioGRID) [PMID 33961781]; WAPL (BioGRID) [PMID 33961781]; WASHC4 (BioGRID) [PMID 33961781]; WDFY3 (BioGRID) [PMID 33961781]; WFS1 (BioGRID) [PMID 33961781]; XPO1 (BioGRID) [PMID 33961781]; XPO4 (BioGRID) [PMID 33961781]; XPO5 (BioGRID) [PMID 33961781].
GPR17 interacts with XPO6 (BioGRID) [PMID 33961781]; XPO7 (BioGRID) [PMID 33961781]; XPOT (BioGRID) [PMID 33961781]; XYLT2 (BioGRID) [PMID 33961781]; ZDHHC13 (BioGRID) [PMID 33961781]; ZFYVE27 (BioGRID) [PMID 33961781]; ZMYM3 (BioGRID) [PMID 33961781]; ZW10 (BioGRID) [PMID 33961781]; ZWILCH (BioGRID) [PMID 33961781].